Organism: Homo sapiens
Source: Rat Genome Database disease ontology annotations
Evidence codes: IAGP association of genotype and phenotype

Genes annotated directly (1):
- MSH5 (mutS homolog 5): IAGP from OMIM

Disease: spermatogenic failure 74
A spermatogenic failure characterized by nonobstructive azoospermia due to complete meiotic arrest at the spermatocyte zygotene or pachytene stage that has material basis in homozygous mutation in the MSH5 gene on chromosome 6p21.33.
Identifier: DOID:0070573
Synonyms: SPGF74
Parent terms: is a autosomal recessive disease; is a spermatogenic failure
